Paradisaea raggiana: curated Gene Ontology annotations
Source: UniProt-GOA
Evidence codes: ISS sequence or structural similarity

mitochondrial inner membrane (cellular component, GO:0005743)
- MT-CYB (Cytochrome b): located in, ISS
